# positive regulation of protein localization to cell surface

Organism: Xenopus tropicalis
Source: Gene Ontology annotations
Aspect: biological process
Evidence codes: IBA biological aspect of ancestor; ISS sequence or structural similarity

Any process that activates or increases the frequency, rate or extent of protein localization to the cell surface.

Genes annotated directly (2):
- ric3 (RIC3 acetylcholine receptor chaperone): acts upstream of or within, ISS
- tmem35a (transmembrane protein 35A): acts upstream of or within, ISS | involved in, IBA

Identifier: GO:2000010
Synonyms: positive regulation of protein localisation at cell surface; positive regulation of protein localization at cell surface
Parent terms: is a positive regulation of protein localization; is a regulation of protein localization to cell surface
Regulates: positively regulates protein localization to cell surface
